UACC-62
Homo sapiens, Harmonizome dataset COSMIC Cell Line Gene Mutation Profiles

Set type: cell line
Association: gene-cell line associations by mutation of gene in cell line
Measurement: gene mutation by data aggregation

Genes (533):
ADNP2, BARX2, PHACTR2, APOB, PPAN, EPB42, MOGAT1, BCAS3, R3HDM2, DCDC2, ADGRG4, SDR9C7, KCNJ1, DYRK1A, ZHX2, FAM9C, TRANK1, JAKMIP2, TLN2, HAGH, VPREB1, RFPL3, NPAT, ZNF318, LRRC7,
GABBR2, TRIM55, OR51G1, TNFRSF6B, MOXD1, MYBPC2, NCAM1, ZNF99, MMP1, SF3B2, OR4X2, CD300LD, CYLC1, SYNE1, IGFN1, HERC1, MRPL10, ZNF725P, CDC42BPG, CYLC2, WDR90, TIPE3, PIR, FTCD, BRCC3,
IGSF9B, DOCK8, BOD1L1, PCDHA11, OCIAD1, POTEF, TSPAN7, CD163L1, FAM221B, SLC38A10, COL16A1, KIF4B, POM121, PSG5, ZNF609, SCGN, WWOX, MCF2, GMIP, LPIN1, VCAN, KAT8, EEA1, MAP3K10, RGS7,
MUC4, CDH17, AEBP2, XIRP2, DIAPH2, TNXB, PIP4K2C, FGL2, OR51F2, OR7A5, SLFN12L, KHSRP, TERB1, TMEM38A, BRF2, SPECC1L, RNPEP, TNRC6B, TULP4, SCN7A, GABRA2, OR2T34, PCLO, RP1L1, ATRX,
ANO9, OPHN1, RPS12P22, EIF2S1, PAK5, TAS2R1, NEDD4, STAT2, PEPD, SLC17A8, F13A1, RASGRF1, FERMT1, SRM, BRINP3, TRDMT1, MYO15A, PLXNB2, DYNC1H1, GABRP, ZNF283, MUC3B, HNRNPA3, ZFPM2, SPEG,
USP37, PALMD, CDH6, MUC19, PKHD1L1, INHBE, INKA2, SLC22A16, DIS3L2, TGM1, DCAF13, CEP170, DMTN, CNKSR2, TIE1, INPP1, KCNG4, HOOK2, MLYCD, HSPG2, CEACAM18, HERC2, IMMP2L, AGPAT1, ARHGAP23,
NLRC3, TNFRSF11B, CDH11, PTPRR, DHX8, RYR2, SPOCD1, MYH4, RBBP5, TMEM45B, F10, LMX1A, HLA-G, TP53BP1, FAT1, FAT3, VPS18, DDX12P, OR10T2, TOR1A, PAXIP1, PCDHGA11, ZNF345, MUTYH, SMC2,
ANKRD36C, ANKRD50, SPTA1, PLEC, CNTN5, F8, ROS1, G6PC1, NLRP13, SLC4A8, MYO18B, LY75, RASSF9, MSLNL, OR1G1, DMBT1, OXR1, TFDP2, ACACA, KCNC4, FAM227A, DOCK9, MAST3, GPR63, RNF44,
PAQR9, NCR1, SYT12, AGAP3, ZIM2, NAA25, OR6C68, KRT23, MYH8, FNBP1L, RTL8A, ZNF711, SI, DHX34, OR51H1, TSSC4, INHBA, VWDE, GLI2, ST8SIA4, INPP5F, FBF1, ECHDC2, HDX, ZSCAN1,
FASTKD5, ADAM19, BHLHE41, MARK1, ALK, SLC16A7, ZMYND8, OR51B4, LRIF1, C5, HMOX1, RYR3, FLG, BFSP1, TSHZ1, PCDHA1, CABP7, ALDH1A2, IPO8, SPESP1, JCAD, SRCAP, SPACA7, ANKRD62, USP36,
PTEN, SLC35B4, MAST2, KBTBD2, DRD5, COL19A1, RGN, LMAN1L, OR8B12, LAMA1, OR2J1, ENDOV, OR6C4, USP43, LRP3, OR3A1, SWT1, PTCHD3, MED12L, CDHR3, NACAD, PIK3CG, ST18, PRG4, CTTN,
ANO4, TARS3, ACSM2B, PIEZO1, OLFM2, AANAT, PCDHB12, TMEM200A, MTERF1, DNAH2, KLHL32, LOXHD1, CSPG4, ALX4, CCDC154, CUX2, BLTP3A, CNTN3, ITGA5, EPPIN, EPS8L3, GRIP1, WDFY4, TCP10L3, LCP2,
OR2B11, MYH6, KDM6B, DPY19L3, PRKDC, C2CD3, KIAA0825, OR6C75, IFT122, PELP1, TRIM68, TTC8, SERPINB11, HOXD4, NTNG2, MAGI1, GON4L, TRRAP, OR13G1, PLEKHA8, LDHC, MAPKAPK5, PDGFRL, CRACR2A, LPA,
OSMR, CD5, ISM1, BTBD7, OR8J1, CR2, DNA2, IL7R, RDH12, CATSPERB, KCNQ3, FAM135B, KRT5, PIK3R4, KRT1, MMD, AMPD1, PEG3, MCTP1, CHD7, PKHD1, ARSK, PLCB4, OR52N5, MTCP1,
AGBL1, SMC3, SLC16A13, CTDNEP1, SEC14L5, LAMC2, SYT10, IQSEC3, PPAN-P2RY11, OTOGL, TBC1D10B, MICAL2, ZNF41, EZH1, IRF8, MYO3A, ZNF44, RGS2, PREX1, SACK1B, WDR87, AKNA, DLX6, TMTC3, TTLL5,
PPM1K, GPR75, PTCHD1, TRIM16, NUMB, PCDHB2, RNF113A, SYNPR, TMC7, MPP4, NLRP2, CDH13, COL5A3, SALL1, KLHL27, IFT140, PDE6A, GP6, SLC15A2, PRRX1, KCNJ4, SND1, RENBP, MGAM, SH3BGRL,
LPAR3, SERPING1, IKZF1, TNS4, TXNDC2, SAXO6, OPN1SW, PLA2G4F, MAG, NEIL2, ZSWIM7, MYH1, EPHA7, POLE, PIK3AP1, TRA2B, TBC1D25, VEGFD, OR2T1, PHTF2, FRMPD3, GRWD1, CHAD, ZNF558, MYOM3,
GATA5, TBX21, DTWD2, PALS1, SUGP2, PAPPA2, ZNF600, CCDC116, SEC22A, TENM2, DKK2, ZFHX2, MTSS2, IL22RA1, ARHGEF9, PTGIS, ADGRF5, MCTP2, KIAA0319, AGRN, FAT4, OBSCN, GABRE, TICAM1, ZNF804B,
GGT2P, ITGAV, AADACL3, SMARCAL1, AGTPBP1, TTN, TYR, TTC38, DOT1L, CIB2, MUC16, TTC6, STX11, OR3A3, AHDC1, MROH7, LZTR1, CCDC33, FEZ1, CYP7B1, PMFBP1, DSCAM, NSMCE1, ADAM17, CCT8L2,
KIF13B, MAGEB5, WFDC6, CEP57L1, KCNC2, ZNF804A, TTC13, HMGCS2, ZSCAN5B, SH3BP1, OTP, PLA2R1, LUC7L3, CAPN8, DELE1, TNIP1, OR5B2, ALPI, COL4A4, MYOC, CHRNA4, TAS2R8, BAZ1A, KLK11, CNTNAP2,
ZCCHC4, STEAP1B, CAMK2B, TMEM196, DVL3, EPPK1, PROP1, MYO5A, NEDD4L, PTPN21, OR6K3, NPSR1, CMTR2, IFNA5, SLC11A1, ZSWIM1, AGBL4, RGS12, MUC3A, DPEP2, AHNAK2, KCNK10, BRAF, SUPV3L1, OTULIN,
BRCA1, SLC25A45, CACNA1G, PLEKHH2, OR2T27, EXOC3L4, EPS8L2, SLC7A9
